# Ganglioneuroblastoma

Organism: Homo sapiens
Source: Harmonizome dataset DISEASES Text-mining Gene-Disease Association Evidence Scores 2025
Set type: disease
Association: gene-disease associations from automated text-mining of biomedical literature
Measurement: association by text-mining

A moderately malignant neoplasm composed of primitive neuroectodermal cells dispersed in myxomatous or fibrous stroma intermixed with mature ganglion cells. It may undergo transformation into a neuroblastoma. It arises from the sympathetic trunk or less frequently from the adrenal medulla, cerebral cortex, and other locations. Cervical ganglioneuroblastomas may be associated with HORNER SYNDROME and the tumor may occasionally secrete vasoactive intestinal peptide, resulting in chronic diarrhea.. A neuroblastic tumor characterized by the presence of neuroblastic cells, ganglion cells, and a stroma with Schwannian differentiation constituting more than fifty-percent of the tumor volume. There are two histologic subtypes identified: ganglioneuroblastoma, intermixed and ganglioneuroblastoma, and nodular.|A moderately malignant neoplasm composed of primitive neuroectodermal cells dispersed in myxomatous or fibrous stroma intermixed with mature ganglion cells. It may undergo transformation into a neuroblastoma. It arises from the sympathetic trunk or less frequently from the adrenal medulla, cerebral cortex, and other locations. Cervical ganglioneuroblastomas may be associated with HORNER SYNDROME and the tumor may occasionally secrete vasoactive intestinal peptide, resulting in chronic diarrhea (MeSH).|A neuroblastic tumor characterized by the presence of neuroblastic cells, ganglion cells, and a stroma with Schwannian differentiation constituting more than fifty-percent of the tumor volume. There are two histologic subtypes identified: ganglioneuroblastoma, intermixed and ganglioneuroblastoma, nodular. (Experimental Factor Ontology, EFO_0000502)

Genes (144):
- MYCN (MYCN proto-oncogene, bHLH transcription factor)
- PHOX2B (paired like homeobox 2B)
- VIP (vasoactive intestinal peptide)
- ENO2 (enolase 2)
- SYP (synaptophysin)
- ALK (ALK receptor tyrosine kinase)
- CHGA (chromogranin A)
- NF1 (neurofibromin 1)
- NTRK1 (neurotrophic receptor tyrosine kinase 1)
- PHOX2A (paired like homeobox 2A)
- FOXR2 (forkhead box R2)
- CD99 (CD99 molecule (Xg blood group))
- ATRX (ATRX chromatin remodeler)
- CD99L2 (CD99 molecule like 2)
- TH (tyrosine hydroxylase)
- SMARCB1 (SWI/SNF related BAF chromatin remodeling complex subunit B1)
- MYC (MYC proto-oncogene, bHLH transcription factor)
- NBL1 (NBL1, DAN family BMP antagonist)
- SOX10 (SRY-box transcription factor 10)
- SST (somatostatin)
- NCAM1 (neural cell adhesion molecule 1)
- TP53 (tumor protein p53)
- POMC (proopiomelanocortin)
- NTRK2 (neurotrophic receptor tyrosine kinase 2)
- NGFR (nerve growth factor receptor)
- NPY (neuropeptide Y)
- DBH (dopamine beta-hydroxylase)
- EWSR1 (EWS RNA binding protein 1)
- RET (ret proto-oncogene)
- LIN28B (lin-28 RNA binding posttranscriptional regulator B)
- GFAP (glial fibrillary acidic protein)
- SDHD (succinate dehydrogenase complex subunit D)
- WASF3 (WASP family member 3)
- TERT (telomerase reverse transcriptase)
- RBFOX3 (RNA binding fox-1 homolog 3)
- HRAS (HRas proto-oncogene, GTPase)
- LIN28A (lin-28 RNA binding posttranscriptional regulator A)
- MN1 (MN1 proto-oncogene, transcriptional regulator)
- SDHB (succinate dehydrogenase complex iron sulfur subunit B)
- PNMT (phenylethanolamine N-methyltransferase)
- NGF (nerve growth factor)
- SDHAF2 (succinate dehydrogenase complex assembly factor 2)
- SMARCA4 (SWI/SNF related BAF chromatin remodeling complex subunit ATPase 4)
- ASCL1 (achaete-scute family bHLH transcription factor 1)
- LMO1 (LIM domain only 1)
- SHH (sonic hedgehog signaling molecule)
- SLC6A2 (solute carrier family 6 member 2)
- TMEM127 (transmembrane protein 127)
- GALP (galanin like peptide)
- UCHL1 (ubiquitin C-terminal hydrolase L1)
- OLIG2 (oligodendrocyte transcription factor 2)
- NTRK3 (neurotrophic receptor tyrosine kinase 3)
- MYOG (myogenin)
- MDM2 (MDM2 proto-oncogene)
- TGFBR3L (transforming growth factor beta receptor 3 like)
- CCND1 (cyclin D1)
- AKT1 (AKT serine/threonine kinase 1)
- BARD1 (BRCA1 associated RING domain 1)
- TUBB3 (tubulin beta 3 class III)
- HSD17B12 (hydroxysteroid 17-beta dehydrogenase 12)
- CD177 (CD177 molecule)
- NAA16 (N-alpha-acetyltransferase 16, NatA auxiliary subunit)
- FOXR1 (forkhead box R1)
- CCDC32 (coiled-coil domain containing 32)
- CD34 (CD34 molecule)
- NRAS (NRAS proto-oncogene, GTPase)
- MAX (MYC associated transcriptional regulator X)
- SDHA (succinate dehydrogenase complex flavoprotein subunit A)
- GATA3 (GATA binding protein 3)
- KIT (KIT proto-oncogene, receptor tyrosine kinase)
- RASSF1 (Ras association domain family member 1)
- CDKN1C (cyclin dependent kinase inhibitor 1C)
- NES (nestin)
- CASZ1 (castor zinc finger 1)
- CHGB (chromogranin B)
- ADCYAP1 (adenylate cyclase activating polypeptide 1)
- NDN (necdin, MAGE family member)
- RBMXL3 (RBMX like 3)
- CDKN2A (cyclin dependent kinase inhibitor 2A)
- NTF3 (neurotrophin 3)
- RAI1 (retinoic acid induced 1)
- TTYH1 (tweety family member 1)
- NUTM2D (NUT family member 2D)
- PTPRD (protein tyrosine phosphatase receptor type D)
- CDC42EP5 (CDC42 effector protein 5)
- NTS (neurotensin)
- SAMD5 (sterile alpha motif domain containing 5)
- HAND2 (heart and neural crest derivatives expressed 2)
- B3GAT1 (beta-1,3-glucuronyltransferase 1)
- PXDNL (peroxidasin like)
- PXDN (peroxidasin)
- AFP (alpha fetoprotein)
- ERAS (ES cell expressed Ras)
- DDX1 (DEAD-box helicase 1)
- NBPF1 (NBPF member 1)
- PIK3CA (phosphatidylinositol-4,5-bisphosphate 3-kinase catalytic subunit alpha)
- SAMD1 (sterile alpha motif domain containing 1)
- BDNF (brain derived neurotrophic factor)
- YAP1 (Yes1 associated transcriptional regulator)
- DAXX (death domain associated protein)
- ACTB (actin beta)
- CD9 (CD9 molecule)
- KDM4B (lysine demethylase 4B)
- NEUROD6 (neuronal differentiation 6)
- GAST (gastrin)
- HCRT (hypocretin neuropeptide precursor)
- IDH1 (isocitrate dehydrogenase (NADP(+)) 1)
- MEN1 (menin 1)
- SAMD15 (sterile alpha motif domain containing 15)
- CALB2 (calbindin 2)
- CCT6B (chaperonin containing TCP1 subunit 6B)
- TLX2 (T cell leukemia homeobox 2)
- PAX3 (paired box 3)
- BRAF (B-Raf proto-oncogene, serine/threonine kinase)
- MYOD1 (myogenic differentiation 1)
- AVP (arginine vasopressin)
- PTPN11 (protein tyrosine phosphatase non-receptor type 11)
- S100B (S100 calcium binding protein B)
- CNTN5 (contactin 5)
- NAB2 (NGFI-A binding protein 2)
- KDM1A (lysine demethylase 1A)
- MTOR (mechanistic target of rapamycin kinase)
- WT1 (WT1 transcription factor)
- NUTM1 (NUT midline carcinoma family member 1)
- EGFR (epidermal growth factor receptor)
- SMARCC2 (SWI/SNF related BAF chromatin remodeling complex subunit C2)
- OR5T1 (olfactory receptor family 5 subfamily T member 1)
- NBAS (NBAS subunit of NRZ tethering complex)
- KIF1B (kinesin family member 1B)
- EPAS1 (endothelial PAS domain protein 1)
- ABO (ABO, alpha 1-3-N-acetylgalactosaminyltransferase and alpha 1-3-galactosyltransferase)
- AURKA (aurora kinase A)
- EZH2 (enhancer of zeste 2 polycomb repressive complex 2 subunit)
- SDHC (succinate dehydrogenase complex subunit C)
- LRIT2 (leucine rich repeat, Ig-like and transmembrane domains 2)
- AGAP3 (ArfGAP with GTPase domain, ankyrin repeat and PH domain 3)
- GAPDH (glyceraldehyde-3-phosphate dehydrogenase)
- SUFU (SUFU negative regulator of hedgehog signaling)
- MYCL (MYCL proto-oncogene, bHLH transcription factor)
- CDK4 (cyclin dependent kinase 4)
- HS3ST3A1 (heparan sulfate-glucosamine 3-sulfotransferase 3A1)
- BCL2 (BCL2 apoptosis regulator)
- NEU2 (neuraminidase 2)
- NF2 (NF2, moesin-ezrin-radixin like (MERLIN) tumor suppressor)
